# nucleolar ribonuclease P complex

Organism: Homo sapiens
Source: Gene Ontology annotations
Aspect: cellular component
Evidence codes: IBA biological aspect of ancestor; IDA direct assay; IEA electronic annotation; IPI physical interaction; TAS traceable author statement

A ribonuclease P complex located in the nucleolus of a eukaryotic cell, where it catalyzes the 5' endonucleolytic cleavage of precursor tRNAs to yield mature tRNAs. Eukaryotic nucleolar ribonuclease P complexes generally contain a single RNA molecule that is necessary but not sufficient for catalysis, and several protein molecules.

Genes annotated directly (10):
- POP1 (POP1 ribonuclease P/MRP subunit): part of, IPI PMID:30454648; IDA PMID:8918471; IEA; IBA
- POP4 (POP4 ribonuclease P/MRP subunit): part of, IPI PMID:30454648
- POP5 (POP5 ribonuclease P/MRP subunit): part of, IPI PMID:30454648; IEA
- POP7 (POP7 ribonuclease P/MRP subunit): part of, IPI PMID:30454648; IEA
- RPP14 (ribonuclease P/MRP subunit p14): part of, IPI PMID:30454648
- RPP21 (ribonuclease P subunit p21): part of, IPI PMID:30454648; IBA
- RPP25 (ribonuclease P/MRP subunit p25): part of, IPI PMID:30454648
- RPP30 (ribonuclease P/MRP subunit p30): part of, IPI PMID:30454648; TAS PMID:9630247; IBA
- RPP38 (ribonuclease P/MRP subunit p38): part of, IPI PMID:30454648; IEA
- RPP40 (ribonuclease P/MRP subunit p40): part of, IPI PMID:30454648; TAS PMID:9630247

Identifier: GO:0005655
Synonyms: nucleolar RNase P complex
Parent terms: is a multimeric ribonuclease P complex; is a nuclear protein-containing complex; part of nucleolus
